Organism: Mus musculus
Source: Alliance of Genome Resources disease annotations
Evidence codes: IEA electronic annotation

Associated genes (1):
- Erbb2 (erb-b2 receptor tyrosine kinase 2): implicated via orthology, IEA based on ERBB2 (Hsa)

Disease: mammary Paget's disease
A breast adenocarcinoma that has material basis in epidermal Paget cells, which are malignant glandular epithelial cells with abundant and clear cytoplasm, usually containing mucin, and pleomorphic and hyperchromatic nucleus.
Identifier: DOID:3443
Synonyms: mammary Paget disease; Paget's disease; Paget's Disease of Breast; Paget's Disease of the Breast; Paget's disease of the nipple; Paget's disease of the nipple and areola
Parent terms: is a ductal carcinoma in situ; is a breast adenocarcinoma; is a breast carcinoma in situ
